Organism: Homo sapiens
Source: Human Phenotype Ontology gene annotations

Genes with this phenotype in their diseases (1):
- GLA (galactosidase alpha): Fabry disease (OMIM:301500)

Phenotype: Urinary mulberry cells
Distal tubular epithelial cells in which globotriaosylceramide (Gb3) has accumulated. they are the characteristic feature of Fabry disease. Urinary mulberry bodies are a component of mulberry cells that can be distinguished easily from fat particles by their inner lamellar appearance.
Identifier: HP:0032568
Parent terms: is a Abnormal urine cytology
